mmu-miR-1902
Mus musculus, DIANA-TarBase v9

Targets supported by HITS-CLIP (9):
Afap1 Foxc1 Gnai2 Itga3 Itgal Pdcd11 Pstpip1 Ubap2 Wdr26
